Organism: Aspergillus nidulans FGSC A4
Source: Gene Ontology annotations
Aspect: biological process
Evidence codes: IBA biological aspect of ancestor; IDA direct assay; IEA electronic annotation

Genes annotated directly (1):
- ANIA_02270 (protein amdA): acts upstream of or within, IDA PMID:9126617

Genes annotated directly: involved in, IBA (6):
ANIA_11183, ANIA_02747, ANIA_10317, nctA, ANIA_05569, ANIA_06252

Genes annotated directly: involved in, IEA (14):
- ANIA_02278 (putative RSC complex subunit (Sth1))
- ANIA_00809
- ANIA_03448 (putative RSC complex subunit (RSC1))
- ANIA_00192
- spt6 (chromatin-remodeling histone chaperone SPT6)
- ANIA_07015 (TFIIH/NER complex subunit TFB2)
- ANIA_01494
- ANIA_02771 (RPAP1 family protein)
- kin28 (TFIIH complex serine/threonine-protein kinase subunit KIN28)
- ANIA_01521
- ANIA_00719 (transcriptional regulator SPT3)
- ANIA_08232 (TATA-binding protein-associated factor TAF6)
- ANIA_03907 (histone acetyltransferase)
- ANIA_01538

Genes annotated directly: involved in, IBA; IEA (4):
ANIA_09436, ANIA_04269, ANIA_00752, ANIA_01353

Further genes annotated to more specific terms (51):
- ANIA_01369 (Paf1-complex subunit LEO1)
- ccr4
- ANIA_04928
- ANIA_01645 (uncharacterized protein)
- ANIA_00292
- ANIA_04861
- ANIA_11128
- ANIA_00816
- ANIA_11224 (ribonuclease III)
- ANIA_05124 (putative mRNA cleavage factor complex component Pcf11)
- ANIA_10362
- ssuA
- ANIA_03812 (exosome non-catalytic core subunit SKI6)
- toa2
- ANIA_07905 (NAD(P)-dependent oxidoreductase)
- ANIA_01668 (TFIIH/NER complex subunit TFB3)
- ANIA_11056
- ANIA_06142 (nuclear cap-binding protein subunit CBC2)
- ANIA_04283 (TFIIH/NER complex subunit SSL1)
- ANIA_05894 (CDC73 C-terminal domain-containing protein)
- ANIA_06166
- spt4
- swr1 (protein swr1)
- ANIA_07559
- rai1
- ANIA_11131
- ANIA_00253 (DNA topoisomerase 1)
- ANIA_05910 (uncharacterized protein)
- ANIA_02769
- ANIA_09120
- nctB
- ANIA_08201 (TFIIH/NER complex ATPase/helicase subunit SSL2)
- ANIA_06178 (elongin A domain-containing protein)
- htz1 (histone H2AZ)
- ptkA
- ANIA_08276 (Nrd1 complex RNA-binding subunit)
- spt16 (chromatin-remodeling protein SPT16)
- med8
- ANIA_00794 (chromatin modification protein)
- ANIA_00154 (putative TFIID and and SAGA complex TAF10 subunit)
- ANIA_10191 (chromatin segregase YTA7)
- gcnE (histone acetyltransferase GCN5)
- ANIA_06217 (F-box/WD repeat-containing protein)
- ANIA_05498
- ANIA_00138 (TFIIH/NER complex subunit TFB4)
- ANIA_03926 (WD40 repeat domain-containing protein)
- nut1
- spt5
- tbpA
- ANIA_02211 (TFIIH complex kinase subunit CCL1)
- ANIA_09091

GO term: transcription by RNA polymerase II
The synthesis of RNA from a DNA template by RNA polymerase II (RNAP II), originating at an RNA polymerase II promoter. Includes transcription of messenger RNA (mRNA) and certain small nuclear RNAs (snRNAs).
Identifier: GO:0006366
Synonyms: transcription from Pol II promoter; transcription from RNA polymerase II promoter
Parent terms: is a DNA-templated transcription
Child terms with annotated genes: transcription initiation at RNA polymerase II promoter (43); transcription elongation by RNA polymerase II (20); termination of RNA polymerase II transcription (7); mRNA transcription by RNA polymerase II (2)
